Organism: Homo sapiens
Source: Enrichr library GeDiPNet 2023
Set type: genes associated with a disease
Resource: http://gedipnet.bicnirrh.res.in/

Genes (29):
ASAH1, ASCC1, ATAD3A, ATP7A, BICD2, CHCHD10, CNTNAP1, DNAJB2, DYNC1H1, DYSF, EXOSC8, FBXO38, HSPB1, HSPB3, HSPB8, IGHMBP2, KCNK9, NAIP, PLEKHG5, SIGMAR1, SMN1, SMN2, TBCE, TK2, TRIP4,
TRPV4, UBA1, VAPB, VRK1

Set: Spinal Muscular Atrophy
